Relations of Homo sapiens FBXO15 in MSigDB transcription factor motif sets, through Pathway Commons

FBXO15 has its expression controlled by NRF1; TCF3.